parapineal organ
Danio rerio, Alliance of Genome Resources curated wild-type expression

An unpaired left-sided accessory organ which plays a role in establishing lateral brain left right asymmetry.

Identifier: ZFA:0001360
Parent terms: is a anatomical entity; is a compound organ; part of pineal complex
Aspect: zebrafish anatomy

Genes expressed here (12):
- bsx (brain specific homeobox): (Larval:Day 5, RNA in situ) PMID:29945867; (Larval:Day 4, RNA in situ) PMID:29945867; 3 more
- cntn2 (contactin 2): (Larval:Protruding-mouth, RNA in situ) PMID:17678853
- cxcr4b (C-X-C motif chemokine receptor 4b): (Hatching:Long-pec, RNA in situ) PMID:17678853
- dre-mir-183 (microRNA 183): (Larval:Day 5, RNA in situ) PMID:17711588
- gfi1ab (growth factor independent 1A transcription repressor b): (Larval:Day 4, RNA in situ) PMID:24498133; (Larval:Day 4, RNA in situ) PMID:21945073; 22 more
- kctd12.1 (potassium channel tetramerization domain containing 12, tandem duplicate 1): (Hatching:Pec-fin, RNA in situ) PMID:17678853; (Larval:Day 4, RNA in situ) PMID:17678853
- kctd8 (potassium channel tetramerization domain containing 8): (Larval:Day 4, RNA in situ) PMID:17678853
- otx5 (orthodenticle homolog 5): (Hatching:Long-pec, RNA in situ) PMID:25173875; (Hatching:Long-pec, RNA in situ) PMID:17678853; 11 more
- rdh5 (retinol dehydrogenase 5 (11-cis/9-cis)): (Hatching:Long-pec, RNA in situ) PMID:25173875
- rlbp1a (retinaldehyde binding protein 1a): (Larval:Protruding-mouth, RNA in situ) PMID:18502992
- sox1a (SRY-box transcription factor 1a): (Hatching:Long-pec, RNA in situ) PMID:27317804; (Hatching:Long-pec, RNA in situ) PMID:31373552
- tbx2b (T-box transcription factor 2b): (Larval:Day 4, RNA in situ) PMID:18385257; (Hatching:Long-pec, RNA in situ) PMID:25173875
